Organism: Danio rerio
Source: Gene Ontology annotations
Aspect: molecular function
Evidence codes: IBA biological aspect of ancestor

Genes annotated directly (1):
- lamb2 (laminin subunit beta 2): enables, IBA

GO term: structural constituent of synapse-associated extracellular matrix
The action of a molecule that contributes to the structural integrity of the extracellular matrix of the perisynaptic space (the extracellular space adjacent to the synapse) and the synaptic cleft.
Identifier: GO:0150043
Synonyms: extra-synaptic extracellular matrix structural constituent; structural constituent of extra-synaptic extracellular matrix; synapse-associated extracellular matrix structural constituent
Parent terms: is a extracellular matrix structural constituent
